GO term: RNA (guanine-N7)-methylation
Species: Saccharomyces cerevisiae S288C
Database: Gene Ontology annotations
Description: The addition of a methyl group to the N7 atom in the base portion of a guanine nucleotide residue in an RNA molecule.
Identifier: GO:0036265
Parent terms: is a RNA methylation
Child terms with annotated genes: rRNA (guanine-N7)-methylation (2); tRNA (guanine-N7)-methylation (2); RNA 5'-cap (guanine-N7)-methylation (1)
Aspect: biological process
Evidence codes: IBA biological aspect of ancestor; IEA electronic annotation

Genes annotated directly (2):
- TRM8 (tRNA (guanine46-N7)-methyltransferase): involved in, IBA
- TRM82 (Trm82p): involved in, IEA

Further genes annotated to more specific terms (3):
- ABD1 (mRNA (guanine-N7)-methyltransferase)
- BUD23 (18S rRNA (guanine1575-N7)-methyltransferase)
- TRM112 (RNA methylation protein TRM112)
